Phenotype: enterocyte of posterior adult midgut epithelium
Species: Drosophila melanogaster
Database: FlyBase phenotype annotations (phenotypic class, or the anatomical structure affected)
Description: A large, polyploid, cuboidal or low-columnar epithelial cell of the adult posterior midgut. It has its nucleus in the middle and a mass of microvilli (brush border) on its apical surface. On its basal side, extensive infoldings of the plasma membrane form a labyrinth which fills the lower half of the cell. It is attached to adjacent enterocytes by smooth septate junctions.
Identifier: FBbt:00007037
Synonyms: pEC
Parent terms: is a adult midgut enterocyte; part of adult posterior midgut epithelium; part of adult posterior midgut

Genes whose perturbation gives this phenotype (7):
- Atg101 (Autophagy-related 101): Atg101<6h> PMID:30760524
- Atg9 (Autophagy-related 9): Atg9<d51> (somatic clone) PMID:29144896
- ecd (ecdysoneless): ecd<1> (decreased number, heat sensitive) PMID:33444449
- GATAe (GATAe): GATAe<1> (somatic clone) PMID:26719127
- mir-bft (bereft): mir-bft<Δ263a> PMID:28017617
- rumi (rumi): rumi<44> (somatic clone, heat sensitive) PMID:21965616
- Sara (Smad anchor for receptor activation): Sara<12> (somatic clone, increased number) PMID:24803650
